Compound: PD218433
Species: Homo sapiens
Database: Probes & Drugs

Targets (20):
- ABL1 (ABL proto-oncogene 1, non-receptor tyrosine kinase): biochemical pActivity 5.8; cellular pActivity 6.61
- FLT1 (fms related receptor tyrosine kinase 1): biochemical pActivity 6.63
- SRC (SRC proto-oncogene, non-receptor tyrosine kinase): biochemical pActivity 7.89
- PDGFRA (platelet derived growth factor receptor alpha): biochemical pActivity 8.4
- KARS1 (lysyl-tRNA synthetase 1): biochemical pActivity 7.15
- TNK2 (tyrosine kinase non receptor 2): biochemical pActivity 7.75
- LCK (LCK proto-oncogene, Src family tyrosine kinase): biochemical pActivity 8.3
- KIT (KIT proto-oncogene, receptor tyrosine kinase): biochemical pActivity 8.4
- EPHB4 (EPH receptor B4): biochemical pActivity 8.4
- TEK (TEK receptor tyrosine kinase): biochemical pActivity 6.7
- FES (FES proto-oncogene, tyrosine kinase): biochemical pActivity 9.0
- KDR (kinase insert domain receptor): biochemical pActivity 7.66
- RET (ret proto-oncogene): biochemical pActivity 7.11
- MAP4K2 (mitogen-activated protein kinase kinase kinase kinase 2): biochemical pActivity 7.55
- EPHA3 (EPH receptor A3): biochemical pActivity 8.7
- FGFR3 (fibroblast growth factor receptor 3): biochemical pActivity 7.89
- NTRK3 (neurotrophic receptor tyrosine kinase 3): biochemical pActivity 7.52
- FGFR1 (fibroblast growth factor receptor 1): biochemical pActivity 7.1
- BMX (BMX non-receptor tyrosine kinase): biochemical pActivity 8.18
- PDGFRB (platelet derived growth factor receptor beta): biochemical pActivity 8.22
